Organism: Bos taurus
Source: Gene Ontology annotations
Aspect: biological process
Evidence codes: IBA biological aspect of ancestor; IEA electronic annotation; ISS sequence or structural similarity

Genes annotated directly (6):
- TESPA1 (thymocyte expressed, positive selection associated 1): involved in, IBA
- TRAT1 (T cell receptor associated transmembrane adaptor 1): involved in, IBA
- IKBKG (inhibitor of nuclear factor kappa B kinase regulatory subunit gamma): involved in, ISS
- NECTIN2 (nectin cell adhesion molecule 2): involved in, IBA; IEA
- CD81 (CD81 molecule): involved in, ISS
- CD28 (CD28 molecule): involved in, IEA; ISS

Genes annotated directly: involved in, IEA (5):
- CD226 (CD226 molecule)
- PRKD2 (protein kinase D2)
- CARD11 (caspase recruitment domain family member 11)
- KCNN4 (potassium calcium-activated channel subfamily N member 4)
- CD80 (CD80 molecule)

GO term: positive regulation of T cell receptor signaling pathway
Any process that activates or increases the frequency, rate or extent of signaling pathways initiated by the cross-linking of an antigen receptor on a T cell.
Identifier: GO:0050862
Synonyms: positive regulation of T cell receptor signalling pathway; positive regulation of T lymphocyte receptor signaling pathway; positive regulation of T lymphocyte receptor signalling pathway; positive regulation of T-cell receptor signaling pathway; positive regulation of T-lymphocyte receptor signaling pathway; positive regulation of T-lymphocyte receptor signalling pathway
Parent terms: is a regulation of T cell receptor signaling pathway; is a positive regulation of antigen receptor-mediated signaling pathway
Regulates: positively regulates T cell receptor signaling pathway
